Organism: Homo sapiens
Source: Harmonizome dataset DisGeNET Gene-Disease Associations
Set type: disease
Association: gene-disease associations curated from genetic association studies
Measurement: genetic association by data aggregation from genome-wide association and other genetic association studies

Genes (1875):
SMAD1, AMPH, MPP1, TNMD, IL24, PAWR, SENP1, HOXB2, SDC1, ITGB2, HMOX1, GFRA1, KCNMA1, ERP29, RECQL4, PSMD10, ERBB2, DDX46, IER3, DAXX, VTCN1, HSPB3, CDC42, PRMT9, LGALS3,
KMT2C, ITGA5, EZR, PVR, PSMA6, CHST2, DAP3, CILP2, POMC, PRKAB1, TET1, CDH5, CD36, ADAM9, CLDN12, LZIC, SMCP, PPP2R2B, EFNA1, SACK1H, APEX1, HTR2A, DNMT3B, ZNF197, TXNIP,
CALML3, HLA-DRB1, PTN, TUT1, CCL18, FOXP1, COL11A2, MMS19, SLC7A11, EIF3B, ISG15, SHOX, PTPA, TREM2, HPSE, RUNX2, KLF4, CSF3, EXT1, XRN1, GPI, NELL1, GSK3B, RASSF4, RHOBTB2,
USP17L25, IL22, MED1, LRRC4, MTNR1A, NCOA5, SEMA4C, FOXP4, EDNRA, ABCA1, TBX18, LIMK2, HMGA2, TOPORS, TH, IDH2, MCF2L2, H4C6, IRX1, TACR1, RASSF5, PAX1, HDAC9, CCL2, IPO9,
TLR9, SLC22A2, CORO1A, ANGPTL4, TGFB1, WRAP53, ALDH1A1, EFNB1, ZNF410, CASR, MXI1, TERT, DPYSL5, B2M, DTX1, DNASE1L3, BIRC2, PGC, PLAG1, RAB22A, SRA1, ITGA4, CD28, FSCN1, ERCC1,
SSX2, LIMA1, BRAF, CDK5R1, RPL10, RAB3D, RENBP, RAD51, EEF1D, CAMK2N1, NME2, ZNRF2, S100A6, SPHK2, MYL9, CTNND1, GHR, EWSR1, PIK3R3, IRS1, RB1CC1, H4C5, SLC2A1, EIF2S1, TEAD1,
SLC1A3, BACE2, CMA1, HSP90B1, TGFB2, STMN1, VEGFC, A2ML1, NGFR, TSHR, USP17L2, NR2F1, OXA1L, IFI16, EZH2, MMP9, PLK4, PML, DLG2, WLS, SMUG1, LEF1, HSPA4, SIVA1, BAG1,
RHOB, CDH15, ICAM1, CDKN1B, RDX, ARC, GRM5, ELK1, FXYD6, USP39, CRIP1, SLC1A1, POSTN, FERMT3, NME1, PRMT1, CFHR1, PPARGC1A, SEMA6A, LHX2, PDCD5, UBXN2A, ATR, ADAMTS6, GRM1,
NEURL1, FLII, COL9A2, FOXL1, SIRT1, GADD45GIP1, CD40, PSAT1, FAT1, TAGLN, GDNF, SOST, TAF15, PTGER1, GIT1, EGFR, SF3B1, HLA-C, AADAC, TAC1, F8, HDGF, LILRB1, KLK3, TNFSF11,
TIAM1, AXIN2, H4C15, TCF7, GDF10, H4C12, ZW10, HOXB8, GDF15, SDHA, FBXO11, RBPJ, ZEB1, GLS, RLN2, CSRP3, SLC16A4, IL15, USP17L24, ROBO1, KIF26B, CD151, TSPAN1, S100A1, USP17L27,
CCND3, NNT, CCR5, KCNIP3, TBL1X, DSPP, OXTR, LTA, CIP2A, CA9, MARCKS, ADIPOQ, CKAP2, WIF1, DTYMK, MBTD1, SLC18A2, GJA1, OPN1SW, UVRAG, TNFRSF6B, PSMD12, LMNA, MST1, LRP6,
PER3, RASA1, TWIST1, RBP2, NUCLEOLIN, WDR48, TNFAIP8, RAB8A, KLF2, KMT5A, EPS15, CCN2, CXCR2, P2RX5, CDKN3, PLEKHO1, FPR2, PCK2, SAA4, PLK1, KLRK1, REV3L, ING4, TNFRSF13C, VRK1,
MS4A1, CFL1, PTPRU, CHPT1, EPHA7, ZMYND11, AGFG1, REST, MSI1, SMO, TRIM13, MMP11, GLI2, MALT1, PLAU, ODC1, LPA, SYT7, KISS1, ATF6, MMP14, STS, CYP2B6, COL1A2, ADAM17,
CALR, MCAM, AKT1, CCND1, SPARCL1, GLI1, P2RX3, PENK, TNFSF10, DPP4, TGFBR1, MCAT, LPAR5, TRAF4, XRCC1, CREB3, SUV39H2, ITGAM, EDA, SPP1, ILK, SNAI1, HOXA9, HSF1, RB1,
NT5C3A, TRIM21, WNT7B, CNR2, ASIC3, MYDGF, VAMP8, SULT1A3, TINF2, MYL12B, FOXP3, RASAL1, TIMP1, TIA1, FAU, ROS1, REN, AQP3, MRPL28, CTBP2, TFRC, RAB10, TNFRSF1A, KDR, UBD,
FFAR1, FOXF1, NCR1, SLC16A1, CXCL16, FZD1, GZMB, CDKN2B, ATF4, FOLR1, AURKA, PTGS2, SP1, BIRC5, YWHAG, FEN1, TNKS, ACTB, KMT2A, PLAAT3, SPOCD1, LPAR2, MDM4, PRDX2, SLIT2,
RELA, HAS2, GTF2H1, CAV1, SLC2A4, NR1H3, PROM1, EYA2, MYO18B, GRAP2, CEACAM6, SLC34A2, GFAP, JTB, ERG, PTHLH, MEF2D, AHSA1, XIAP, ABCC1, RAB11B, KDM2B, HLA-DRB4, WWP1, ATRNL1,
PAEP, TTN, APC, TGIF2, POLD1, MYL2, CD248, CXCL13, PRND, PRLR, SOAT1, TNFRSF11B, JUNB, ROR1, NGDN, CANX, G3BP1, ATG14, BGLAP, KLF8, ATRX, SOCS1, LATS2, TMIGD3, CBX2,
RANBP1, IL27, WNT2B, TMED7-TICAM2, GLDC, AKAP12, KIF22, SETD2, STK39, CDH2, NR3C1, DCLRE1C, EFEMP1, ZC3HAV1, TP73, CD38, NKD1, SEPTIN1, NES, SLC16A3, RRP12, CSPG4, CNOT1, ARHGAP24, TSPAN13,
HEY1, HGF, CDKN2C, WDR7, SND1, PTK2, CFLAR, CTSL, TFEB, FOXN3, EPHB1, KDM4D, YY1, SSX2B, MICB, IL17D, CRH, CASP1, HRAS, TRPM8, GAS1, ERCC5, CCN4, RABL6, PIK3CA,
SPON1, SUZ12, CSN3, PGF, SRSF3, METTL3, COLGALT1, APLNR, GPR68, EFEMP2, KYNU, BTK, ABCC4, ACTR2, NOTCH3, MTHFR, IL2, FAS, ATG4B, POLD4, H4C1, NFKB1, CETN1, CLSTN2, DLL1,
RFC1, S100A2, MAGEA10, ARID1A, TAL1, CMTM8, POU1F1, NMS, COL9A1, KCNA2, PFN2, TNFRSF18, WNT1, ATAD5, PRB2, COMMD3-BMI1, IRX2, CDKN1C, ACTG2, RFC2, MAP3K9, IGF2BP1, VEGFD, NOS2, TERF1,
ASRGL1, NPEPPS, LSAMP, FZD5, CTAG1B, BHLHE22, ORC2, LARP4, IL18, RAD21, PIGF, DCAF13, SGMS2, WRN, PTPRZ1, HELQ, ATG12, FLT4, IL12B, CSF1R, ALPI, EIF3H, DKK1, MFAP1, SEMA3A,
BBC3, FOXO3, LPAR3, ARMC8, SMC3, WWOX, CASP8, PKD1, CTSK, SOX18, IGFBP5, PTH, MFN1, FOSB, IL33, FASLG, CCNB2, CNTN2, MMP12, GATA3, CCNB1, KIRREL1, CHEK2, FGF5, NANS,
LUM, ACTN4, PRSS55, CTBP1, HSP90AA1, MED19, GNL3, TOX4, SLX4IP, HSPA5, KDM6B, CA8, DEK, USP17L26, HOXC8, MDM2, MCTS1, FOXK1, ELF2, IL6R, S100A4, USP17L28, RARA, CD163, TPP1,
HMGCR, MCF2L, TRIM66, CCNB3, BMP6, STK35, SCN8A, LRP5, POLE4, KRAS, JAG1, LSS, CDK4, CKAP4, TRIM14, TUSC3, RGS1, NMUR2, MDK, UBC, XBP1, ANGPT2, RUNX1, UCN, KLF6,
DEPTOR, BTG3, BCOR, PAX3, PROS1, CDK12, CBLL2, GHRH, IGFBP3, MVP, BCL2L2, APOD, TICAM2, TDP2, CD74, WASF3, BUB3, TIPE2, MXD1, SLC3A2, MECP2, NKX2-2, ZFX, ENG, VSNL1,
SPOP, REG1A, NTRK1, BGN, VWF, ABCC3, FADS1, RAPH1, LRP2, CCR2, FASN, ABCB1, CAV2, MTDH, SYNPO, GSTM3, CBFA2T3, TUBA1B, ACYP2, ARPC1A, ALK, FOSL2, PHC3, CAMK2A, LOX,
RPS9, P2RX7, CASP9, MAP3K10, RAP1A, PDLIM3, TP53I3, PDK1, THBS3, HIPK3, RNH1, NFE2L2, TGFBR3, EHD1, GPR137, MAP3K5, CEP72, F2R, NR1H2, MSN, TRAF3, MAPKAP1, KDM4B, ADAMTS1, IRS4,
ITGB3, CRTC1, SRC, BCL2A1, CCL27, CISH, PLA2G4A, APRT, DPEP1, MAP3K7, RPRM, ETV5, TRIM27, HK2, GATA1, TLR3, CPQ, SPHK1, UBE2I, GPNMB, APCDD1, HMGB1, MSX2, SNCA, CD63,
FOXC2, CDK14, PMP22, BCL9, IRF2, GDE1, KDM4C, ITGAV, BECN1, SPARC, EDNRB, CDC5L, PRDX1, FLT1, DPT, E2F3, CCK, IFNA1, PANX3, ING5, NOTCH1, CYP27B1, SOX7, COL9A3, MELK,
PRKCB, AGER, GH1, DRD2, MEN1, DCTN2, CXCL14, ABCB6, FBXW4, RECK, CRP, AKR1C1, CCDC80, TRIM29, PEDS1-UBE2V1, NMU, TET2, KHDRBS1, CEBPA, AR, PPRC1, ANXA5, XRCC5, KCNQ1, NEU1,
DCC, PLXNA1, NRAS, IGF2BP3, KDM2A, HSD11B2, NUDT21, TNFSF9, SQSTM1, ECT2, SASH1, PDXP, ZNRD2, PQBP1, CRADD, CNMD, MMP13, SCAI, FRS2, TMSB4X, NFIB, SNAI2, SPRY2, BZW2, HDAC2,
ERBB3, CNN1, TAS1R1, MAP3K20, MMUT, VDAC1, P2RY2, NUDT1, WT1, MMP16, POU2F1, ELAVL2, KIT, PHEX, HAT1, YWHAZ, H4C3, FGF2, GLCCI1, PSMC2, CYC1, TRADD, KRT19, OLR1, RSF1,
EPHB2, F3, FOXA1, TRIM2, ADAMTS17, GSTP1, ICMT, TNC, VDR, FRZB, RAC1, ABCG2, SPZ1, RPS3, KDM6A, TMEM119, IL17A, CPXM2, KAT2B, LRRC17, USP17L29, MMP1, YAP1, BMP2, INPP4B,
CREB1, DHX9, S100A8, ALDOA, SMAD2, PCBP4, CDK5, PTTG1, CTAG1A, RPS6KB1, DLK1, SLC25A3, SLPI, ITGA3, SATB2, ESR1, VASP, STING1, F2RL3, SUB1, HAS3, PRKAA2, CXCL5, CBFB, XPO1,
FGFR2, FHIT, VAMP2, CLOCK, DUSP1, SCUBE3, DNAJC3, NSD2, MUC4, PTPN7, CXCR1, MAGEA4, HMGN1, HNF1A, HOXA5, GRIN2B, PIAS3, CXCR4, PRKDC, FOS, EMILIN1, TGM2, TTR, SFRP1, PAX7,
KRT20, TIMM8A, CDH1, MYOCD, VCAN, HOXC10, POT1, PDGFA, GPR65, GNAS, PLAUR, RUVBL1, CD99, LATS1, H4C14, FBLIM1, MT2A, RET, EGR1, PFKFB2, CXADR, SLC20A1, CLDN8, NT5C2, COMP,
CDH18, EIF3C, ARR3, APAF1, KIF11, MIB1, FERMT2, FLOT2, CAPRIN1, CDK6, CD276, IL3, SLC12A9, RPS15A, ATG16L1, PAK5, SIRT7, PLCG2, PTTG1IP, POLA1, MTAP, ESRRA, CYBB, DDR1, GSDME,
NAT10, OVOL2, PIK3CB, H2AX, HSD17B10, ALDH1B1, MAPK8, HES4, VNN2, IL31RA, YWHAE, LIF, TBX2, KLF5, CXCL8, MT-ATP6, GC, XPR1, JAK1, PLXDC1, FOLR2, FGFRL1, IL11RA, NME1-NME2, MAD2L1,
CLU, TBL1XR1, IL11, H4C2, HIF1A, PTH1R, NMUR1, SOX9, USP7, MTA1, PELP1, SIRT6, TNF, MAPK8IP1, CDKN1A, TXN2, LYPD5, IL10, CD81, H4C8, RALGAPB, MAP1LC3B, DNMT3A, NSG1, UHRF1,
TRIM37, BRCA2, GAB2, LAMA1, FERMT1, STAT5A, LPAR1, EBI3, GFER, SMAD7, PDLIM5, TBL1Y, HES1, FTL, RTKN2, MTBP, CDK11B, CREBBP, PDCD1, SGSM3, SOX2, HAVCR2, IL16, HPGDS, ACTL6A,
FBXW11, CUL4A, IL18R1, ADAMTS4, SLC19A1, GLIPR1, UBE2V1, CYGB, PXN, CRY1, CTNNB1, FZD9, ARHGAP35, S1PR3, PIGR, NKD2, ATG5, GGCT, CCNDBP1, HSPB1, WNT6, MYD88, IL17RA, WNT5B, NUF2,
FUS, PHLDA1, RPAIN, NHERF1, FGFR3, CXCR6, EIF4A3, DNMT1, WWTR1, ROCK1, E2F2, DCTN6, EGR2, CRY2, GREM1, AKT2, VHL, TRIAP1, ALCAM, BMP3, PARP1, RPS6KA3, HNRNPD, ASXL1, HDAC5,
TNFSF13B, MYCN, MOCOS, SLCO1B1, GSTM1, OPN1LW, CDK8, IFITM5, LRP1, TRIM59, DIRAS3, CADM1, TCF21, MT-ND1, DKK3, MED27, CDK9, LPL, AGPAT2, LDOC1, WNT5A, TNFRSF11A, MBD2, LTBP2, USP1,
TPPP2, AIRE, MAPK12, MICA, RECQL5, BSG, DHFR, MYL12A, MAP2K3, DKC1, CDH11, RMC1, ACLY, SDHC, PLAT, BUD31, CITED2, RRAS2, PDGFRB, GABPA, DUT, FOLH1, DDB1, WNT2, ATP6V1C2,
H4C4, USP22, GDF2, NOS1, SKP2, LOC105375355, ULK1, IPO8, RPA3, NOVA1, GHRHR, CCNG1, ACKR3, ERCC4, DRAM1, P4HTM, BTF3, SEMA4D, CX3CL1, SLC29A1, CORO1C, SREBF1, MSH6, TNFRSF25, FGFR4,
CHEK1, CES2, SRGAP2, ESD, L1CAM, SUMO1, IL1R1, FSD1, DMD, BCL2, ESPL1, ABCC5, PRKG2, ESR2, IFNA13, CXCR3, GORASP1, AURKB, MIF, PTRH1, SOD1, JAK2, EFS, MSMB, CIB1,
PMCH, HOXB1, TGFB1I1, PIM1, H3-3B, NAIF1, CTTN, CBX3, NOB1, PNPLA2, EP300, ATRAID, PPP2R2A, PGAM1, EPAS1, UBE2O, GAL, RCBTB1, SERPINF1, FOXP2, POLG2, RPL7A, KIF5B, DDX3X, NPM1,
XRCC6, CXCL12, KHSRP, BLID, MAP2K7, STIM1, BCR, DLG3, FADD, SLBP, NPPB, NDRG1, CD86, TMEM45B, PUM2, CRK, NPRL2, SLC25A22, H3-3A, ATF2, AKR1A1, TPT1, PKM, FOXR1, FOSL1,
ITCH, CDCA5, PSMD9, PPIG, CDH4, PER2, PPARG, HMGN5, PRNP, FN1, TERF2, CCN3, CDC25A, SOX5, GAK, SOX6, CTSB, ENDOG, BAX, ANXA6, DDOST, TPR, HAL, BIRC3, RHAG,
NFIC, FLT3LG, STAT3, PRRT2, PDGFRA, CTCF, CDK11A, MUL1, CYLD, CHRM3, WNT10B, PEA15, BPHL, ULBP2, WNT3A, MID1, TCF3, ETS1, DAPK1, CCL5, ANKIB1, SPOCK1, POLDIP2, MTOR, TSPAN31,
HLA-DQB1, TFG, GLI3, TBX5, FSD1L, PON1, SDC4, SHKBP1, MSH3, E2F1, CDC20, FOXC1, GCHFR, SOCS3, MMRN1, ADAMTS2, MAGT1, HMGN2, EPHA2, MFN2, TNFRSF12A, RNASE3, LGALS1, BCL6, CRABP2,
PLK2, COLGALT2, CXCL10, LAMP3, IGF1, ATN1, TPM1, FCN2, EGLN3, ITGA2, SORBS1, NR0B2, UTP3, ZNRF3, STK11, PAX4, PDCD4, HACD1, STAT1, MME, ATF3, COL18A1, CASP3, TRPV1, LGR4,
CD109, ITGA6, IL1A, KMT2D, PTEN, FKBP14, NAA10, SULT1E1, MMP3, CTPS2, BHLHE41, IGFBP1, ANGPTL2, FOXD1, FOXM1, CLEC5A, ADORA3, DCAF11, MPST, IL1B, PIK3CG, PFKFB3, NCR2, CALCA, SENP2,
ABCG1, DCAF1, IFI44L, COPS3, GSTT1, TCF12, CCN1, SRSF1, PRPF31, CDKN2D, CASP6, MYO10, ING2, PDE4A, CTLA4, PRAP1, SERPINB6, MCM2, STAR, BDNF, MSH2, MMP8, EBF2, KCNMB4, CDC27,
SERPINE2, ATG7, MNAT1, IRF8, IMP3, SMAD3, RASGRF1, TP53, RPL34, NR2C2, RASSF6, PTPN6, MGLL, PRL, LIMK1, FLI1, OXT, SP7, RAC2, PDCD1LG2, CD24, CD14, TIMP3, TSPO, ZIC2,
HUWE1, NPY, SYK, BARD1, NSD3, SPINK1, ROCK2, TXNRD1, MTX1, TOP1, MAPK1, CRYAB, MSTO1, BCHE, PLCL1, ARG2, CALCR, HELLS, SDF4, PRKAA1, POLR2C, TRAF6, SH3GL1, VASH1, SOCS6,
MAP3K8, BRD4, NRP2, GOPC, MPO, CXCL6, DYRK1B, HDAC4, OPRK1, BIRC7, RIPK3, DES, ALB, MGMT, CUL1, RAB23, IL6, HIC1, FGR, PRDM2, AATF, IRF1, DAB2, COIL, IGFBP7,
CXCR5, SOX3, CHI3L1, CUL4B, ERCC3, PDZD2, GSTK1, ARL2, EIF3A, TIPE1, HDAC1, KCNH1, FPGS, HLA-A, TNFRSF10B, IL2RA, SRCIN1, ASS1, BMPR2, TMPRSS13, USP9X, NR1I3, ERBB4, SATB1, TCEAL1,
NXT1, PARG, SMPD2, ANPEP, TP63, SOX4, S100A9, TOPBP1, USP17L30, OBP2A, RAF1, DIABLO, IFI27, CDC6, ANXA2, HLA-DQA1, SMAD4, CD274, MAFK, PACC1, IGF2, RAB31, ADGRF1, TAFAZZIN, ATM,
PGAP2, BUB1, SPAG8, FFAR4, RAMP2, PHLDA2, ALOX5, ITGB1, COL1A1, PRKCG, CDK19, BIRC6, QPCT, BAP1, SSR1, TIMP2, CSNK1G2, SRR, CSAG2, PDGFB, CEBPB, PRMT6, TBK1, HLA-DOA, ALPL,
PAG1, S100A11, MAP2K4, SPG7, FBP1, CTSD, NF2, HOXB7, COPS5, MMP2, MNDA, SPC24, ING1, AXIN1, TRPS1, AQP1, APC2, SIX1, COL3A1, RIPK1, STRAP, CDH3, PLD1, P4HB, CTHRC1,
ULBP1, TMED7, TNNC1, NR1I2, TRAT1, HSPB2, ACTA2, DCN, MARCHF1, TERF2IP, RTEL1, MYC, DHDDS, BRMS1, LAMTOR1, SCPEP1, RNF19A, SYT1, WNK1, AKT3, ZNF395, AMOT, FGD1, XRCC3, VCAM1,
LNPEP, ORAI1, PF4, VCP, SNRNP25, VEGFA, FSTL1, CDC34, PTGES3, S100A12, SERPINE1, ALPP, AREG, MAPK3, QKI, BRMS1L, GSN, PAFAH1B1, ANXA1, FHL2, HVCN1, STARD13, CSF2, MED31, FBXW7,
OPRM1, MT-CO2, FDPS, CRISP2, JUN, BMI1, TOP3A, IAPP, CDCA8, ZEB2, RAB27B, CARM1, ETS2, IKZF1, H4C13, ISG20, UCHL1, RETN, COL4A3, NDUFA13, FBXO39, E2F6, DGKZ, AMBN, MCL1,
NR5A2, PLAC8, GRK2, CPNE1, CLDN10, AGT, DDX10, RPE65, NOTCH2, PRKN, WEE1, MELTF, ASPSCR1, ALX1, FZD7, TNFRSF10A, FOXO1, CCNA2, TXNRD2, CEP55, PCNA, HMGA1, RPS19, EPHA3, CCNC,
PDPN, VIP, RAB13, NUPR1, TGFA, AIMP2, NRSN2, SLC12A1, COTL1, FBN1, LMLN, DDX5, TACC3, BMP4, PIK3CD, FANCM, AGTR1, CCNE1, PRKCA, SCARA5, NCOA2, ADRB2, OSR1, PDK4, STAG2,
CFAP251, TP53BP1, BMP1, RASSF1, TNK2, ANO1, CSE1L, MKI67, H2BC21, YBX1, UQCRC1, CDH6, BNIP3, SKA1, RANBP9, MAPK7, ZC3H12A, NOC2L, EEF1E1, NUP62, DOCK4, EIF2AK2, MSC, IDH1, URGCP,
SEMA6D, TTYH2, RAP2B, FGFR1, TNKS2, SIX3, TBPL2, SLC12A5, TYMS, PLCG1, H4C9, THOP1, EIF2AK3, MAP2K1, SLC38A1, H4C11, BEST1, MST1R, GAPDH, UBAP2, PEDS1, BMP7, METRNL, PPM1D, ADM,
RABGEF1, DNM1L, HACE1, CD46, HBP1, EXT2, BRCA1, PRKAR1A, MTUS1, ATIC, TGFBI, DSG3, NRP1, UBE2T, CLDN2, TUG1, HDAC6, SALL4, MET, KAT5, IMPDH2, HOXA13, TACSTD2, CYP19A1, DAB2IP,
NCOA3, ZBTB7A, CD44, DCTN4, CDKN2A, PTCH1, HSD11B1, AHR, ANXA3, IL12A, IGF1R, CD82, POU5F1, CBR3, PIEZO1, TLR4, CBX4, TAT, PAQR3, TNFRSF9, IFT38, GADD45A, IGF2R, LDHA, PLG,
CAT, AXL, FGF13, RUBCNL, CLIC4, CDK1, MAT2B, ZHX2, MACC1, KDM5B, MAPK14, BLCAP, FGF1, THBS1, BRD7, HNF4A, GLUL, RHOA, SGK3, ROR2, PECAM1, JUND, GCG, XPA, IL21,
EDN1, ALOX5AP, CD47, BAG6, RAP2C, NDC80, ZNF699, BLACAT1, EIF4E, CAP1, PDLIM7, FUT3, S100B, SDC2, CDK2, CD6, CYP3A4, VIM, EGF, FZD8, CD247, KLF9, SFRP2, POTEF, IFNG,
ZC4H2, PRAME, SLCO6A1, MMP7, TCF4, BCL2L11, TNFAIP1, RECQL, SLC31A1, TP53INP1, ADAMTS3, CCL3, TBC1D9, PPP1R11, ERCC2, GRM4, PAX6, LZTS1, SLC20A2, H4C16, CCL24, PCYT1A, TWIST2, DPYD, KLRC4-KLRK1

Gene set: Osteosarcoma
A sarcoma originating in bone-forming cells, affecting the ends of long bones. It is the most common and most malignant of sarcomas of the bones, and occurs chiefly among 10- to 25-year-old youths. (From Stedman, 25th ed). A malignant mesenchymal tumor arising from the bone.|A usually aggressive malignant bone-forming mesenchymal tumor, predominantly affecting adolescents and young adults. It usually involves bones and less frequently extraosseous sites. It often involves the long bones (particularly distal femur, proximal tibia, and proximal humerus). Pain with or without a palpable mass is the most frequent clinical symptom. It may spread to other anatomic sites, particularly the lungs. (Experimental Factor Ontology, EFO_0000637)
Link: https://www.disgenet.org/browser/0/1/0/C0585442
